Organism: Mus musculus
Source: miEAA, miRBase Cluster precursor

microRNAs (2):
mmu-mir-7077 mmu-mir-7078

microRNA set: chr8 117453023 117459328
